GO term: all-trans-nonaprenyl-diphosphate synthase (geranyl-diphosphate specific) activity
Species: Sus scrofa
Database: Gene Ontology annotations
Description: Catalysis of the reaction: 7 isopentenyl diphosphate + (2E)-geranyl diphosphate = all-trans-nonaprenyl diphosphate + 7 diphosphate.
Identifier: GO:0052923
Parent terms: is a prenyl diphosphate synthase activity
Aspect: molecular function
Evidence codes: IEA electronic annotation

Genes annotated directly (1):
- PDSS1 (decaprenyl diphosphate synthase subunit 1): contributes to, IEA
